Disease: liposarcoma
Species: Homo sapiens
Database: DisGeNET, all sources
UMLS: C0023827
Class: Neoplastic Process

Score 0.3 or more (6):
CDK4 FRS2 FASN NF1 YEATS4 CDK6

Score 0.1 to 0.3 (5):
IL22, DDIT3, FUS, MDM2, TP53

Score below 0.1, mostly text-mined (189):
PPARG, HMGA2, CD6, CDKN2A, MIR155, EWSR1, ABCB1, PLIN1, TBC1D9, TARDBP, CD274, MIR193B, MXLPO, AKT1, CRK, CTAG1B, FOLH1, HCCS, HSP90AA1, MAP3K5, PIK3CA, PTEN, RET, TSPAN31, SREBF1,
AURKA, TERT, TSN, MBTPS2, NANS, PNPLA2, CTAG1A, CAVIN1, A2M, PLIN2, PARP1, APC, APCS, STS, ATP2A2, CCND1, BCL2, CALR, CAPN3, CASP10, CAV2, CCK, CD38, CDK11B, CEBPB,
CHEK1, KLF6, CPM, MAPK14, CSF1R, CTNNB1, DAXX, HBEGF, E2F1, E2F4, EGFR, EIF2S1, EIF2S3, EIF4E, EPAS1, FGFR1, GDNF, GH1, GHR, GNAS, GPS2, HMBS, HMGB2, HMGA1, HOXA5,
HOXC13, HTC2, IGF1, IGF2, IGFBP5, IL6, JUN, KCNH1, KIT, LBR, LDLR, LEP, LEPR, LPP, MAZ, MDM4, MLH1, MMP2, MSH2, MSRA, MYC, NAB2, YBX1, DDR2, OSBP,
PDGFRA, PDGFRB, PER1, PIK3CB, PIK3CD, PIK3CG, PLAG1, PLK1, PML, MAPK1, PSMD8, PTK2, PTK7, PTX3, RASA2, RPS14, S100A4, SBF1, SDC1, SOD1, SOX2, SOX10, SRC, STAT3, STAT6,
STC1, TAF12, TAL1, TCN1, THRSP, TIMP1, TIMP4, TOP2A, TRIO, VIM, XPO1, ZIC1, PAX8, AIMP2, TAF15, CAVIN2, MBTPS1, PER2, EIF2S2, DYRK1B, KL, GRAP2, GPNMB, IFI44, AHSA1,
IGF2BP2, SPIN1, SOX21, RASSF1, ATF6, CDK19, TAB2, SMUG1, RNF19A, WWTR1, DNM3, POLDIP2, FGF21, FOXP1, EML4, G0S2, HEATR3, MEPE, TP53INP2, PRUNE1, PNPLA3, CRISPLD2, IMMP2L, DNER, MYOCD,
SPPL3, PDIK1L, CENPV, MIR143, MIR144, MIR145, MIR214, MIR25, MIR26A2, MIR451A, BCRP1, CCDC180, LOC107228383, H3P10
